Unfavorable prognostic genes in Kidney Renal Clear Cell Carcinoma (TCGA) (part 1 of 2)
Homo sapiens, Human Protein Atlas

Genes (1106):
- CCDC137: (validated, p 2.80e-7)
- NOMO3: (validated, p 7.37e-9)
- CCDC74A (coiled-coil domain containing 74A): (potential, p 6.41e-6)
- ZHX1-C8orf76: (validated, p 2.17e-7)
- UCHL1 (ubiquitin C-terminal hydrolase L1): (potential, p 4.40e-6)
- LOC128706666: (potential, p 1.26e-6)
- QTGAL: (validated, p 2.78e-7)
- KCND1: (potential, p 1.19e-5)
- SCNN1G: (potential, p 7.37e-6)
- C19orf38: (potential, p 3.97e-4)
- NME1-NME2 (NME1-NME2 readthrough): (validated, p 6.50e-4)
- MTCP1: (potential, p 9.43e-4)
- CAMK2N2: (potential, p 1.95e-4)
- MT1F: (potential, p 3.49e-4)
- APOC2: (potential, p 3.53e-4)
- PLEKHO1: (potential, p 6.27e-5)
- RHBDL2: (potential, p 2.23e-6)
- BBLN: (potential, p 2.55e-4)
- STRIP2: (potential, p 7.02e-4)
- CDC7: (potential, p 3.45e-6)
- COL28A1: (potential, p 3.53e-4)
- PSMD13: (potential, p 4.34e-4)
- SLITRK2: (potential, p 1.68e-5)
- PTK6: (potential, p 7.01e-8)
- PLBD2 (phospholipase B domain containing 2): (potential, p 1.43e-4)
- FANCA: (potential, p 2.49e-5)
- CENATAC: (potential, p 8.77e-11)
- ISG15: (validated, p 7.44e-6)
- RPLP1 (ribosomal protein lateral stalk subunit P1): (potential, p 6.90e-4)
- PYGB: (validated, p 2.71e-4)
- ABCB5: (potential, p 2.68e-4)
- CLTCL1: (potential, p 4.53e-4)
- PUSL1 (pseudouridine synthase like 1): (potential, p 4.69e-7)
- MRGBP: (potential, p 2.54e-4)
- CIMAP1B: (potential, p 3.32e-4)
- PLA2G6: (potential, p 2.40e-4)
- COPG1: (validated, p 5.03e-4)
- PHETA1: (potential, p 6.03e-4)
- KIF11: (validated, p 3.97e-4)
- ORC6: (validated, p 4.56e-6)
- PABPN1: (potential, p 5.46e-7)
- THBS3: (potential, p 9.72e-6)
- RECQL4: (validated, p 2.52e-7)
- TMEM138: (potential, p 9.44e-4)
- UBE2S: (validated, p 8.45e-7)
- CCDC167: (potential, p 2.18e-4)
- PLXNB3: (validated, p 3.03e-12)
- TMEM212: (potential, p 7.19e-4)
- TEPSIN: (potential, p 5.92e-7)
- MT1G: (potential, p 4.55e-4)
- CEP126: (potential, p 3.39e-4)
- NICOL1: (potential, p 1.08e-6)
- PFDN6: (potential, p 1.94e-4)
- IGLV3-19: (potential, p 4.28e-4)
- DUS1L: (validated, p 2.02e-5)
- HMGA2: (potential, p 2.64e-7)
- SLC38A5: (validated, p 1.46e-8)
- ACHE: (potential, p 5.51e-5)
- CENPM: (validated, p 2.08e-7)
- IQGAP3 (IQ motif containing GTPase activating protein 3): (validated, p 3.88e-8)
- EFCAB10: (potential, p 1.58e-4)
- NME1: (validated, p 2.65e-7)
- FABP5: (validated, p 2.77e-5)
- NOD2: (potential, p 7.23e-4)
- FAM24B: (potential, p 1.09e-4)
- PIM2: (potential, p 1.51e-5)
- HPX: (potential, p 3.61e-8)
- TRIP13 (thyroid hormone receptor interactor 13): (validated, p 1.72e-9)
- RUNX2: (validated, p 6.17e-5)
- BEST4: (potential, p 1.66e-4)
- BUB1: (validated, p 2.38e-5)
- LAMP5: (potential, p 8.51e-4)
- ZNF337 (zinc finger protein 337): (potential, p 2.54e-4)
- POLD1: (potential, p 4.80e-4)
- INHA: (potential, p 1.50e-4)
- IGHV4-30-2: (potential, p 1.50e-4)
- MT-ND2: (potential, p 8.19e-4)
- PODNL1: (potential, p 8.58e-8)
- CLGN: (potential, p 6.53e-6)
- ENSG00000267140: (potential, p 4.14e-4)
- CDCP1: (validated, p 6.19e-4)
- CCNB1: (validated, p 6.02e-4)
- FNDC10: (potential, p 4.96e-6)
- KRT19 (keratin 19): (validated, p 4.67e-4)
- NKD2: (potential, p 7.65e-4)
- CEBPB: (potential, p 1.63e-6)
- MMP12 (matrix metallopeptidase 12): (validated, p 8.68e-5)
- CDCA3: (validated, p 5.06e-10)
- FOXP3 (forkhead box P3): (potential, p 1.98e-6)
- CNTNAP1: (potential, p 3.35e-6)
- TTK: (validated, p 4.97e-8)
- DAP3: (potential, p 2.45e-6)
- ASGR1: (potential, p 1.08e-10)
- LSM7: (potential, p 8.43e-4)
- ZNF513: (potential, p 1.30e-4)
- ATAD3B: (potential, p 5.64e-8)
- CFB: (potential, p 2.40e-5)
- KCTD17: (validated, p 2.68e-7)
- RPL36A: (potential, p 7.32e-5)
- GPRC5A: (potential, p 8.40e-10)
- GTSE1: (validated, p 1.96e-8)
- SCGB3A2: (potential, p 7.13e-5)
- AKAP17A: (potential, p 2.37e-4)
- PITX1: (potential, p 3.22e-15)
- UCK2: (potential, p 2.68e-4)
- FAM167A: (potential, p 9.79e-5)
- METTL1: (validated, p 2.24e-5)
- UGT1A10: (validated, p 7.49e-6)
- ENSG00000259132: (potential, p 9.80e-5)
- TMEM91: (potential, p 7.02e-4)
- TRAIP: (validated, p 6.86e-7)
- EFNA4: (potential, p 6.47e-4)
- AGR2: (potential, p 4.17e-5)
- COL22A1: (validated, p 1.75e-10)
- BTG3: (potential, p 2.90e-4)
- RHOQ: (potential, p 5.53e-4)
- ANXA2: (potential, p 4.91e-4)
- CSAD: (potential, p 3.83e-5)
- SYNC (syncoilin, intermediate filament protein): (potential, p 8.01e-4)
- ITIH3: (potential, p 2.35e-4)
- PLA2G4B: (potential, p 2.78e-6)
- B3GNT8: (potential, p 1.92e-4)
- PSAT1: (potential, p 3.50e-7)
- FCHO1: (potential, p 8.66e-7)
- C1orf159: (potential, p 8.18e-5)
- P4HA3: (potential, p 7.68e-4)
- ASIP (agouti signaling protein): (validated, p 6.10e-6)
- PTGES: (potential, p 3.42e-5)
- MICAL1: (potential, p 7.72e-4)
- RUNX1: (potential, p 7.51e-8)
- ZNF83: (potential, p 2.28e-5)
- BOLA2: (potential, p 2.54e-8)
- AGAP3: (potential, p 9.15e-5)
- SLC52A2: (validated, p 3.27e-6)
- MDK (midkine): (potential, p 2.47e-9)
- CASP14: (potential, p 2.55e-4)
- GPR84: (potential, p 5.24e-6)
- RPLP2: (potential, p 6.16e-5)
- LTB4R: (potential, p 1.04e-6)
- CALR: (potential, p 1.06e-4)
- ZNF114: (potential, p 2.85e-5)
- MFSD2A: (potential, p 1.87e-5)
- SH3BGRL3: (potential, p 1.57e-7)
- CAPS: (potential, p 1.41e-6)
- TRPM2: (potential, p 1.74e-4)
- EDC4: (potential, p 1.15e-4)
- H2AX: (potential, p 6.00e-9)
- NPIPB3: (potential, p 1.20e-6)
- GFPT2: (validated, p 2.97e-8)
- TBPL2: (potential, p 6.20e-6)
- CD44 (CD44 molecule (IN blood group)): (potential, p 1.71e-4)
- KMT5C: (potential, p 1.51e-12)
- CLDN14 (claudin 14): (potential, p 4.48e-4)
- ZBP1: (potential, p 1.34e-6)
- S100A11: (validated, p 3.29e-9)
- DNTTIP1: (validated, p 4.26e-8)
- SAA2: (validated, p 1.77e-10)
- PLK1: (validated, p 4.72e-11)
- COL6A2: (potential, p 1.52e-4)
- XCL1: (potential, p 3.42e-4)
- PAGE2B: (potential, p 1.97e-5)
- IGF2BP3: (validated, p 8.08e-12)
- SPINK13 (serine peptidase inhibitor Kazal type 13): (potential, p 6.29e-4)
- C8orf76: (validated, p 1.89e-4)
- FKBP10: (validated, p 1.91e-7)
- PPAN: (potential, p 2.64e-4)
- XAF1: (potential, p 6.02e-4)
- NOMO2: (validated, p 1.26e-5)
- GTPBP3: (potential, p 5.52e-5)
- CLASRP: (potential, p 1.93e-4)
- GALK1: (potential, p 3.68e-4)
- GPSM1: (potential, p 4.78e-7)
- P3H4: (validated, p 3.79e-4)
- MTHFD2: (potential, p 4.85e-7)
- CTHRC1 (collagen triple helix repeat containing 1): (potential, p 9.58e-4)
- SEMA4F (ssemaphorin 4F): (potential, p 3.33e-4)
- PON2: (validated, p 9.48e-4)
- ITPKA: (potential, p 3.92e-13)
- SRXN1: (potential, p 4.47e-4)
- CXCL13: (potential, p 3.85e-5)
- IGF2BP2: (potential, p 8.28e-9)
- PCLAF: (validated, p 1.02e-4)
- IGLV9-49: (potential, p 3.18e-4)
- TTC39C: (potential, p 7.88e-6)
- RPLP0: (potential, p 1.88e-4)
- LIMK1: (potential, p 6.17e-6)
- OXLD1: (validated, p 8.58e-5)
- TRIB3: (potential, p 1.37e-6)
- ATXN2L: (validated, p 1.51e-11)
- CDK9: (potential, p 8.52e-4)
- TFF1: (potential, p 2.96e-9)
- TMEM86B: (potential, p 2.00e-6)
- G6PD: (potential, p 2.68e-4)
- ARPC3: (validated, p 4.88e-4)
- ANKRD36B: (potential, p 4.43e-4)
- RNF215: (potential, p 1.52e-4)
- CLEC2D: (potential, p 3.26e-5)
- ARFGAP1: (potential, p 1.96e-5)
- NPIPB12: (potential, p 1.16e-5)
- NCAPG: (potential, p 1.04e-4)
- SRA1: (potential, p 9.86e-5)
- UCN: (potential, p 2.32e-10)
- ZNF300: (potential, p 5.36e-4)
- FBXL2 (F-box and leucine rich repeat protein 2): (potential, p 3.55e-4)
- STRADA: (potential, p 3.03e-5)
- TNFSF13B (TNF superfamily member 13b): (potential, p 5.23e-4)
- TBC1D3L: (potential, p 3.11e-6)
- PSMC3IP: (potential, p 2.05e-4)
- MAD2L1: (validated, p 4.86e-4)
- PMFBP1: (potential, p 1.34e-8)
- PAGE2: (potential, p 1.56e-5)
- ORM2: (potential, p 5.27e-6)
- QPCTL: (potential, p 1.97e-4)
- ZNHIT1: (validated, p 6.80e-4)
- FBXO41: (potential, p 3.06e-4)
- CHPF2: (validated, p 2.53e-4)
- NPIPB2: (potential, p 6.88e-4)
- TBC1D2: (potential, p 8.60e-4)
- RAB5IF: (validated, p 1.32e-5)
- PPP1R35: (potential, p 3.43e-6)
- DDX11: (potential, p 3.58e-6)
- GIPR: (potential, p 3.49e-6)
- TNFRSF18: (potential, p 7.90e-6)
- LIF: (potential, p 5.45e-4)
- TOR3A: (validated, p 2.36e-5)
- IGFN1: (validated, p 2.09e-10)
- SCNN1B: (potential, p 8.64e-4)
- RNASE2: (potential, p 2.10e-6)
- NFKB2: (potential, p 5.50e-4)
- EIF3E: (potential, p 1.16e-7)
- POC1A (POC1 centriolar protein A): (potential, p 4.05e-6)
- PIMREG: (validated, p 1.57e-9)
- PPIB: (validated, p 4.29e-4)
- REEP4: (potential, p 1.28e-5)
- RFC4 (replication factor C subunit 4): (validated, p 6.30e-5)
- SLC1A5: (potential, p 2.20e-7)
- DNAH14: (validated, p 9.46e-6)
- IL15RA: (potential, p 1.75e-5)
- KCNK17: (potential, p 1.22e-4)
- CPOX: (validated, p 5.00e-4)
- TFAP2A: (validated, p 1.37e-7)
- PARP15: (potential, p 8.57e-5)
- CFHR1: (validated, p 5.54e-4)
- UPK3BL2: (potential, p 5.12e-5)
- GAPDH: (potential, p 3.31e-5)
- WDR27: (potential, p 2.10e-4)
- SEM1 (SEM1 26S proteasome subunit): (potential, p 1.64e-6)
- POMK: (potential, p 2.75e-5)
- AQP9: (potential, p 6.00e-5)
- FBLN1: (potential, p 6.46e-4)
- SLC38A3: (potential, p 1.59e-9)
- CFAP300: (potential, p 1.43e-5)
- IKBIP (IKBKB interacting protein): (potential, p 1.67e-4)
- PPP1R1A: (validated, p 4.30e-8)
- TSPAN10: (validated, p 6.69e-5)
- PSMD4: (potential, p 8.30e-4)
- PAEP: (validated, p 5.78e-13)
- RAD54B: (validated, p 8.00e-6)
- SMIM3: (potential, p 6.47e-4)
- PCBP3: (validated, p 7.00e-7)
- SNRPA: (potential, p 3.62e-5)
- TMEM265: (potential, p 6.86e-7)
- TARBP2: (validated, p 1.41e-6)
- BEST1: (validated, p 3.35e-5)
- DNMT3B: (potential, p 4.16e-6)
- HP: (validated, p 4.39e-9)
- PCED1A: (potential, p 9.89e-6)
- AURKA: (validated, p 2.02e-7)
- SRM: (validated, p 9.53e-7)
- ST3GAL5: (potential, p 6.47e-4)
- FNDC4: (potential, p 1.65e-4)
- HCST: (potential, p 1.55e-4)
- PRDM8: (potential, p 4.45e-4)
- FOSL1: (potential, p 6.02e-6)
- SAP25: (potential, p 4.53e-9)
- SUSD4: (potential, p 3.69e-8)
- TIGD1: (potential, p 1.72e-5)
- SULF2: (potential, p 8.44e-5)
- PHF19: (potential, p 2.88e-4)
- NEB: (potential, p 9.98e-5)
- GPR173 (G protein-coupled receptor 173): (potential, p 4.22e-6)
- INHBE: (validated, p 8.27e-9)
- TNFRSF6B: (potential, p 1.86e-5)
- EPOP (elongin BC and polycomb repressive complex 2 associated protein): (potential, p 3.15e-5)
- SEC61A2: (potential, p 1.47e-5)
- NDC80: (potential, p 2.06e-9)
- CPEB1: (potential, p 6.65e-6)
- STAB2: (potential, p 2.98e-4)
- AURKB: (validated, p 3.24e-10)
- CDK3: (potential, p 2.58e-6)
- RPL22L1: (validated, p 4.11e-9)
- UTP6: (potential, p 5.56e-8)
- MC1R: (validated, p 3.06e-12)
- TICAM2: (validated, p 1.37e-4)
- ASF1B: (validated, p 1.59e-4)
- S1PR2: (potential, p 7.84e-5)
- CERCAM: (validated, p 4.43e-11)
- IGLV3-21: (potential, p 7.42e-6)
- LILRB3: (potential, p 1.31e-5)
- SPC24: (validated, p 4.56e-12)
- RGS2: (potential, p 3.73e-4)
- MT-ND4: (potential, p 4.76e-5)
- MS4A4E: (potential, p 7.63e-9)
- IGLV3-27: (potential, p 2.25e-4)
- RFLNA: (validated, p 1.43e-5)
- DZANK1: (potential, p 4.77e-6)
- F3 (coagulation factor III, tissue factor): (potential, p 2.57e-4)
- RARRES1 (retinoic acid receptor responder 1): (potential, p 7.50e-7)
- FOXD1: (potential, p 3.99e-4)
- LIPH: (potential, p 1.20e-5)
- CHI3L2: (potential, p 1.38e-5)
- CXCR5: (potential, p 1.18e-6)
- PPP2R2C: (potential, p 5.52e-13)
- SPTBN2: (validated, p 4.53e-6)
- KCNIP2: (potential, p 2.01e-5)
- TCIRG1: (potential, p 2.40e-6)
- SOX12: (potential, p 8.82e-8)
- CDCA8: (validated, p 5.31e-11)
- BMP8A: (potential, p 9.44e-4)
- CDKN3: (validated, p 8.95e-7)
- SERPINF1: (potential, p 1.10e-4)
- YBX3: (potential, p 1.76e-4)
- TCN1 (transcobalamin 1): (potential, p 2.23e-7)
- DNA2 (DNA replication helicase/nuclease 2): (potential, p 3.38e-6)
- PJVK: (potential, p 1.19e-6)
- KCTD19: (potential, p 7.92e-4)
- TM4SF19: (potential, p 3.43e-7)
- GOLGA8O (golgin A8 family member O): (potential, p 5.36e-5)
- RHBDF1: (potential, p 5.20e-5)
- GSG1: (potential, p 2.64e-6)
- CEMP1: (potential, p 1.09e-5)
- SPINK1: (potential, p 2.93e-4)
- TREM1: (potential, p 1.01e-4)
- NCKAP5L: (potential, p 4.40e-7)
- B3GAT3: (potential, p 1.51e-7)
- TCF3: (potential, p 6.60e-5)
- C1QL1 (complement C1q like 1): (validated, p 5.75e-4)
- PON3: (potential, p 5.57e-4)
- TF: (potential, p 2.44e-4)
- STMN2: (potential, p 5.74e-4)
- FGL1: (potential, p 1.86e-4)
- CYTH2: (potential, p 2.05e-4)
- MUC3A: (potential, p 3.04e-4)
- CACNB3: (potential, p 3.59e-4)
- RPS2 (ribosomal protein S2): (validated, p 4.55e-6)
- ITIH4: (potential, p 7.53e-9)
- CEP83: (potential, p 8.43e-5)
- PFN1: (potential, p 5.19e-4)
- DCUN1D5: (validated, p 8.12e-7)
- PNOC: (potential, p 5.69e-4)
- BICD1: (potential, p 5.00e-4)
- ENSG00000281039: (potential, p 2.02e-5)
- NPIPB5: (potential, p 4.93e-4)
- PPA2: (potential, p 9.62e-4)
- CHAC1: (potential, p 7.58e-7)
- MEF2B: (potential, p 4.90e-7)
- CFAP221: (potential, p 6.89e-5)
- PGGHG: (potential, p 9.84e-4)
- RPS17: (potential, p 7.42e-4)
- PTP4A3: (potential, p 5.36e-5)
- IGKC: (potential, p 5.19e-4)
- FRMPD1: (potential, p 1.17e-4)
- LGALS12: (potential, p 7.61e-4)
- TRIO: (potential, p 5.10e-6)
- LMNB1: (potential, p 7.95e-7)
- NAGPA: (potential, p 3.09e-5)
- SNORC: (validated, p 4.87e-5)
- RRP8: (potential, p 4.29e-5)
- RNF229: (potential, p 1.86e-5)
- IGLV3-10: (potential, p 4.90e-4)
- MT1E: (potential, p 7.10e-5)
- GPR162: (potential, p 3.43e-4)
- MRPS12: (validated, p 1.33e-4)
- POP7: (potential, p 1.10e-7)
- SERPINA4: (potential, p 7.74e-4)
- DUSP14: (potential, p 1.47e-4)
- IGLC1: (potential, p 9.24e-4)
- GOLT1B: (potential, p 2.33e-4)
- HOXA3: (potential, p 6.25e-4)
- DRAP1: (validated, p 8.26e-4)
- CPSF1: (potential, p 2.29e-5)
- POFUT2: (potential, p 7.02e-6)
- IGLC3: (potential, p 6.38e-5)
- OSM: (potential, p 5.74e-5)
- CYBC1: (potential, p 1.29e-4)
- XRCC3: (potential, p 3.79e-4)
- APCDD1L: (potential, p 5.30e-6)
- LHFPL5 (LHFPL tetraspan subfamily member 5): (potential, p 2.86e-7)
- SHISA4: (potential, p 1.07e-4)
- TLDC2: (potential, p 6.21e-4)
- IGLC7: (potential, p 1.68e-4)
- DCBLD2: (validated, p 5.13e-4)
- MRPL40: (potential, p 2.34e-4)
- PSMG3: (potential, p 2.35e-5)
- IL2RA: (potential, p 8.13e-5)
- ARHGEF39 (Rho guanine nucleotide exchange factor 39): (potential, p 1.16e-8)
- CIDEC: (potential, p 2.16e-4)
- PUS1: (potential, p 5.74e-4)
- SSX1: (potential, p 3.46e-4)
- UNC119: (validated, p 1.72e-5)
- TMEM81: (potential, p 5.88e-7)
- PITX2: (potential, p 9.96e-5)
- RPL28 (ribosomal protein L28): (potential, p 2.67e-4)
- DNHD1: (potential, p 5.65e-5)
- PLA2G2A: (potential, p 7.49e-9)
- PROM2: (potential, p 5.88e-6)
- PSENEN: (validated, p 3.10e-5)
- CLMB: (potential, p 7.62e-4)
- NCF4: (potential, p 4.90e-5)
- CDC25B: (potential, p 3.01e-6)
- CHAF1B: (validated, p 1.14e-6)
- GNRH1: (potential, p 1.67e-7)
- CHRDL2 (chordin like 2): (validated, p 4.14e-4)
- NKTR: (potential, p 9.72e-4)
- TBC1D3D: (potential, p 1.36e-5)
- CCDC200: (potential, p 2.66e-5)
- RNASET2: (potential, p 5.23e-5)
- C11orf98: (validated, p 3.78e-5)
- CDH17 (cadherin 17): (potential, p 9.37e-4)
- PPDPFL: (potential, p 1.67e-4)
- CDC25C: (validated, p 2.57e-8)
- UNC13D: (potential, p 6.14e-5)
- TSKU: (potential, p 1.23e-5)
- CPA4: (validated, p 2.63e-7)
- CERS5: (potential, p 1.77e-5)
- SLC7A5: (validated, p 9.58e-9)
- SHARPIN: (potential, p 4.91e-5)
- CCDC34: (potential, p 6.53e-4)
- FLNC: (potential, p 3.44e-4)
- CXCL8: (potential, p 6.21e-4)
- SLC17A9: (potential, p 1.68e-4)
- NRSN2: (potential, p 3.67e-4)
- POU2AF1: (potential, p 2.50e-4)
- PTPRH: (validated, p 2.53e-11)
- GARS1: (potential, p 5.10e-6)
- NUDT5: (validated, p 3.14e-5)
- CLDND2: (potential, p 5.33e-5)
- POLR2J (RNA polymerase II subunit J): (potential, p 1.83e-4)
- CLCNKA: (potential, p 4.39e-5)
- PRR11: (potential, p 5.86e-5)
- NUTF2: (validated, p 1.40e-6)
- CENPW: (validated, p 7.49e-10)
- HAUS5: (potential, p 1.22e-7)
- THRSP: (potential, p 2.27e-5)
- ATP2A1: (validated, p 1.40e-6)
- PTGDS: (potential, p 6.79e-4)
- HOXA2 (homeobox A2): (potential, p 8.31e-8)
- TAFAZZIN: (potential, p 1.68e-9)
- IFRD2: (potential, p 6.32e-4)
- BASP1: (potential, p 2.38e-8)
- PGLS: (potential, p 1.97e-5)
- TINCR: (potential, p 2.63e-5)
- FLAD1: (potential, p 2.46e-7)
- PCNX2 (pecanex 2): (potential, p 1.97e-5)
- CHEK2: (validated, p 1.01e-7)
- TRIM36: (potential, p 1.97e-5)
- STEAP3: (validated, p 4.71e-10)
- RBM6: (potential, p 6.38e-5)
- MT-CO2: (potential, p 8.72e-4)
- TMEM158: (potential, p 5.69e-7)
- ARL4C: (potential, p 6.03e-4)
- CTXN1 (cortexin 1): (potential, p 9.71e-6)
- PAQR6: (potential, p 9.51e-7)
- C1RL: (potential, p 1.00e-5)
- TK1: (validated, p 4.76e-9)
- MALSU1: (validated, p 2.55e-11)
- ZNF117: (potential, p 8.64e-6)
- RNPEPL1: (potential, p 8.13e-5)
- GNB1L: (validated, p 5.25e-4)
- PIGZ: (potential, p 1.52e-4)
- CEMIP: (potential, p 1.18e-4)
- ITGB4 (integrin subunit beta 4): (potential, p 6.61e-6)
- CXCL6: (potential, p 3.36e-4)
- CCNB2: (validated, p 2.37e-9)
- TROAP: (validated, p 2.02e-13)
- SMIM29: (potential, p 1.38e-6)
- CD82: (potential, p 1.22e-6)
- CYP11A1: (potential, p 3.14e-5)
- STX16: (potential, p 4.06e-5)
- BCL3: (potential, p 2.13e-6)
- KLK4: (potential, p 5.40e-6)
- DMRT2: (potential, p 2.77e-4)
- OXER1: (potential, p 3.33e-5)
- ENSG00000268533: (potential, p 8.22e-4)
- CLNK: (potential, p 8.95e-4)
- ASNS: (potential, p 9.15e-8)
- RNF207: (potential, p 1.13e-6)
- ADA: (potential, p 1.73e-5)
- PARPBP: (validated, p 6.49e-5)
- ZMAT1: (potential, p 1.16e-4)
- VAMP1 (vesicle associated membrane protein 1): (potential, p 3.93e-8)
- CELF6: (potential, p 2.00e-4)
- SOCS3: (potential, p 2.94e-4)
- FAM193B: (potential, p 8.95e-6)
- KLHDC7B: (potential, p 1.19e-4)
- CASP4: (potential, p 9.03e-4)
- BEND6: (potential, p 4.29e-5)
- DNER (delta/notch like EGF repeat containing): (potential, p 7.18e-5)
- EIF3CL: (potential, p 1.87e-7)
- KRT13: (potential, p 1.08e-4)
- CXCL1: (potential, p 2.00e-5)
- RPP40 (ribonuclease P/MRP subunit p40): (potential, p 2.92e-4)
- PMM2: (validated, p 6.21e-4)
- CAPRIN2: (potential, p 2.38e-4)
- DUSP28: (potential, p 3.82e-5)
- DGUOK: (potential, p 1.56e-4)
- NUDT1 (nudix hydrolase 1): (validated, p 3.45e-6)
- PRRT2: (potential, p 1.81e-4)
- RRM2: (validated, p 2.93e-7)
- ATG16L2: (potential, p 7.45e-4)
- PYCR3: (potential, p 2.86e-8)
- TGFBI: (potential, p 3.21e-5)
- EFNA5: (potential, p 3.83e-7)
- KIFC2: (potential, p 1.60e-5)
- NPIPA6: (potential, p 3.84e-7)
- ATF5: (potential, p 9.91e-5)
- ZNF296: (potential, p 6.19e-4)
- RHBDD3: (validated, p 4.94e-4)
- KCNN4: (validated, p 1.54e-5)
- KNTC1: (validated, p 2.33e-9)
- PLEKHN1: (potential, p 1.17e-6)
- IGLV1-44: (potential, p 8.72e-4)
- HACD1: (potential, p 1.57e-4)
- ZNF783: (potential, p 2.91e-4)
- RBIS: (potential, p 3.80e-5)
- ZSWIM8: (potential, p 1.30e-4)
- FAAP100: (potential, p 8.41e-7)
- ZNF276: (potential, p 4.36e-4)
- CPT1B: (potential, p 7.04e-4)
- EIF5A: (validated, p 2.37e-6)
- JSRP1: (potential, p 7.29e-7)
- RNF7: (potential, p 8.23e-4)
- KIF23: (validated, p 3.72e-10)
- IL23A (interleukin 23 subunit alpha): (potential, p 7.16e-10)
- ENSG00000258674: (potential, p 1.97e-5)
- TUBB3: (validated, p 3.73e-7)
- ARHGAP33: (potential, p 5.41e-5)
- CTLA4: (potential, p 2.59e-4)
- IGHG1: (potential, p 3.50e-4)
- HOXB9: (potential, p 6.68e-5)
- LOC122455342: (potential, p 4.60e-8)
- HS3ST3A1: (potential, p 2.25e-5)
- PYM1: (potential, p 3.24e-4)
- MDGA1: (potential, p 5.88e-4)
- TBC1D3B: (potential, p 2.04e-5)
- FCER1G: (potential, p 7.40e-4)
- LAMB3: (potential, p 5.44e-4)
- IBSP: (potential, p 4.83e-5)
- XPOT: (potential, p 1.40e-5)
- C2CD3: (potential, p 5.87e-6)
- QSOX1: (validated, p 8.19e-8)
- C2CD4A: (potential, p 5.21e-6)
- LUC7L: (potential, p 1.06e-7)
- APOBEC3D: (potential, p 1.94e-4)
- RHBDD2: (potential, p 5.11e-5)
- LRRC8E (leucine rich repeat containing 8 VRAC subunit E): (potential, p 2.20e-5)
- FXYD3: (potential, p 6.32e-8)
- SLC35H1: (potential, p 7.39e-5)
- TIMP1: (potential, p 1.14e-8)
- SCNN1D: (potential, p 2.99e-5)
